# chemical compound accumulation: decreased (zinc(2+))

Organism: Candida albicans SC5314
Source: Candida Genome Database phenotype annotations

Genes whose perturbation gives this phenotype (1):
- SAP6 (aspartyl protease SAP6): null, homozygous diploid, classical genetics PMID:28588252

Parent terms: is a chemical compound accumulation: decreased
